Organism: Candida parapsilosis CDC317
Source: Gene Ontology annotations
Aspect: cellular component
Evidence codes: IEA electronic annotation

Genes annotated directly: part of, IEA (7):
cox1, cox2, cox3, CPAR2_200610, CPAR2_210500, CPAR2_600370, CPAR2_703920

GO term: respiratory chain complex IV
A part of the respiratory chain, containing the 13 polypeptide subunits of cytochrome c oxidase, including cytochrome a and cytochrome a3. Catalyzes the oxidation of reduced cytochrome c by dioxygen (O2).
Identifier: GO:0045277
Synonyms: cytochrome c oxidase complex
Parent terms: is a cytochrome complex; is a respiratory chain complex; is a transmembrane transporter complex; is a oxidoreductase complex
